Organism: Homo sapiens
Source: Human Phenotype Ontology gene annotations

Genes with this phenotype in their diseases (1):
- ARSA (arylsulfatase A): metachromatic leukodystrophy, juvenile form (OMIM:250100)

Phenotype: Reduced leukocyte arylsulfatase A activity
Concentration or activity of the lysosomal enzyme arylsulfatase A (EC 3.1.6.8) as measured in leukocytes is below the limits of normal.
Identifier: HP:0034863
Parent terms: is a Abnormal leukocyte enzyme concentration or activity
